Gene set: Skin callus
Species: Homo sapiens
Database: Enrichr library DisGeNET
Set type: genes associated with a disease
Resource: https://www.disgenet.org

Genes (13):
ALOX5, BMP2, BMP4, FST, IFITM5, IGF1, KRT16, PCNA, PDLIM7, PTH, PTRH1, TRAP, VDR
